GO term: high-affinity phosphate:sodium symporter activity
Species: Homo sapiens
Database: Gene Ontology annotations
Description: Enables the transfer of a solute or solutes from one side of a membrane to the other according to the reaction:phosphate(out) + Na+(out) = phosphate(in) + Na+(in). In high-affinity transport the transporter is able to bind the solute even if it is only present at very low concentrations.
Identifier: GO:0005316
Synonyms: high affinity inorganic phosphate:sodium symporter activity; high-affinity inorganic phosphate:sodium symporter activity
Parent terms: is a sodium:phosphate symporter activity
Aspect: molecular function
Evidence codes: IEA electronic annotation

Genes annotated directly (1):
- SLC20A1 (solute carrier family 20 member 1): enables, IEA
